Organism: Homo sapiens
Source: Enrichr library DepMap CRISPR GeneDependency CellLines 2023
Set type: genes whose CRISPR knockout reduces the fitness of a cancer cell line
Resource: https://depmap.org/

Genes (587):
DFFB, MYL6, TADA1, RTTN, CAB39, CCDC137, PCM1, PPA2, STK35, CDK13, SPTSSA, MAP1LC3B, C1orf56, DUSP6, DRAP1, ATIC, STK11, H1-2, MGAT2, MARK2, KRTAP10-9, CYP4F11, MZT2A, CEBPE, FOXO3B,
HSD17B12, CEP97, CEP43, RNH1, OXSM, C16orf86, LRRC8E, MBTD1, EMC8, CDK5RAP2, CALM3, MCMBP, EMC6, UROS, TRIP12, HEATR6, PEX13, EIF4EBP1, TUBD1, AP1M1, KIFBP, POLR3D, RHOA, VPS4A, XPR1,
NME2, CDK2AP2, MED19, ADGRE2, BAP1, TMEM160, SLC5A3, CTDSPL2, MRPS27, IGF1R, SLC25A10, MRPL40, MEIS3, KREMEN2, ZFP36L2, HOXC10, FARS2, SHC1, ZNF425, TADA2A, TMEM41A, CRX, ANTXRL, MICU1, MTMR9,
ASPM, KIAA1143, CNIH4, DYNC1LI1, DLD, DNLZ, PEX10, SLC25A38, SUGP2, EPOP, THUMPD1, ANKFY1, LDB1, CA11, STN1, AMFR, TBCK, UBE2J2, TEN1, ANKRD49, LCMT1, TRIM61, TFPT, BLTP2, TGFBRAP1,
SMS, POLG2, COQ2, DBP, OR4K1, PTMS, RBM15, PMM2, ETV6, PREX1, HARS2, BMAL2, KATNB1, KRT33A, UQCR10, SPICE1, TAFAZZIN, MRPS6, ENO1, GET1, KRAS, RMI2, OR2T29, RASD2, C2CD2L,
MRPS35, VPS35L, NUTM2A, LCMT2, ERBB2, RBM5, SIGLEC11, CDK6, SLC25A51, PPCDC, AMY2A, TMED5, RHBDF1, MTHFD1, TIMM17A, SLC35A1, SELENOW, TLCD1, PEX2, SRRD, ARL4D, DLST, ICAM1, YME1L1, GNG8,
DYNLT1, UBE2K, P3H4, HNRNPD, OR2T35, RASIP1, CCND3, TSC2, PEX5, LRRC37A3, OR8A1, PEX12, CYB5B, RTRAF, CARM1, CYTH2, EEIG2, CEBPD, NMNAT1, IRF2BP1, PPP5C, EBF3, PPP1R3E, NFE2L3, CPOX,
FEM1C, FAR2, OR7C2, GATB, MECR, HNRNPA1, CA10, MED23, RPUSD2, GTSE1, CERS2, RPP25L, DENND4A, PRKRIP1, SP1, CCDC22, ARHGEF5, SPAG5, SOX12, SEPSECS, UMPS, POTEH, LSM12, DRG1, IRF2BP2,
SREBF1, BCS1L, TWF1, COMMD8, RASA4, COPS9, OR9G1, WAC, SMARCA4, GCN1, ZNRD2, STRN4, SLC39A9, IREB2, H3C4, RXRA, TYK2, GAPVD1, KRTAP4-9, ARID2, GNG5, SLC20A1, KCTD5, MYB, SEPHS2,
SP3, FPGS, HEATR3, COMMD3, TAF3, NT5DC2, JMJD6, BMF, LST1, PMVK, SAP30, RPRD2, AP1G1, FANCM, EMC1, ELOVL1, RRP36, QTRT1, DPH5, NFRKB, BRMS1, DOLK, COIL, UBE2S, PEDS1,
LIAS, IMPDH2, SLC1A6, LRRC37B, PPP6C, ZNF98, VEZF1, NDE1, IWS1, MICOS10, ZNF217, CFAP276, IGSF3, WASHC3, GRIN2D, NPAS1, EP300, RFK, MYRF, HACD2, ANKRD11, TCERG1, CCNF, TWNK, DPY30,
FLII, MKRN1, CMTM6, ADSS2, PEX1, ATP1B3, FBXO7, HSD17B10, GOLGA8N, FOXL2, HSPA14, FAM50A, EEFSEC, UFL1, TMSB10, PDS5A, SDHB, CENPF, FIS1, TTC14, COX11, CNOT9, SRSF9, PTTG1, RBSN,
TIMM8A, IFITM2, BTG1, CASC3, GART, UFM1, CCDC9, MARCHF6, HOXC5, PDSS1, MARCHF5, POLR1G, CTXN1, RAB7A, AP2B1, RAB10, UCHL5, NARF, HSP90AB1, KDM8, TECR, KIF14, SAP130, DNAJB6, GOLGA6B,
RBM34, PTPN7, DEFB129, TENT4B, STIP1, PHF12, PRDX2, PEX7, RABIF, SAMD4B, ZNF506, SVBP, QRSL1, SCG5, GPAT2, SNTB2, RAB11A, SSBP3, EHD2, KMT2D, MARCHF9, NCOA4, RBM12, TIPRL, BIRC2,
DOLPP1, NPRL2, C1QTNF9, RPRD1B, ZFP69, VPS13A, NOCT, TSC1, TAF5L, KDSR, NSMCE1, TSEN34, MRPS26, PRDM10, TADA3, ATP23, CAD, SLC8A2, FUT2, CLK2, ITPK1, PDCD5, STRIP1, OR2T2, WASHC2C,
SETD1B, LPCAT3, GDI2, NEK1, TRAF2, TYRO3, IPPK, ISYNA1, GFI1, TRIM28, MTMR4, MEIOC, ZFC3H1, AKIRIN1, TUBB4B, AURKAIP1, PUM1, TMEM143, CFAP410, FOSL2, ATF7IP, PIGS, EMC2, HEMK2, COA5,
EIF4EBP2, NISCH, ICAM5, TSLIG3B, ANHX, SEC14L1, CNOT11, OR10A4, ST6GAL2, UNC45A, MRPS30, RELA, LPCAT4, EPC2, POLG, ICMT, AGFG1, CBFB, OR7D4, FADD, PTPRU, CDS2, CDC25A, WDR44, CMIP,
H2BC26, STAG2, TMEM208, TRNAU1AP, ZEB2, PHIP, COX5B, MMGT1, PAXIP1, PSPC1, MGAT1, NASP, AP2A1, KXD1, MYPOP, RFX5, LRP8, GRK2, EIF3L, LCE3A, ABHD11, WDR81, RAB5C, DACT3, RAB21,
VOPP1, CEBPA, M1AP, FDX1, COASY, ICAM3, PI4KB, NCOA6, CTDNEP1, MTF1, MRPS28, MMP23B, PIK3R4, ACSL4, DAXX, DERL1, FKBP1A, DHX40, RARS2, ZGLP1, FUT1, LIN7B, UQCRB, IRS2, YPEL1,
ARF1, FURIN, LIPT2, SPACA4, C18ORF21, MAPK1, KRTAP4-3, RER1, MSL1, EMC4, TRPM4, TRIM49D1, PML, TMEM184A, VPS8, AARS2, PSTK, TDG, LIPT1, PRRC2A, TAF6L, POLQ, IDH3A, SEC23B, BORCS5,
PIAS1, GCSH, ARNT, EXOC8, RARA, TEDC2, TBC1D28, DMRTB1, ELMOD3, KIDINS220, LUC7L2, RAF1, CPAMD8, POT1, FKRP, STEAP3, PPIAL4G, AEBP2, VCF2, OR7G2, RAC3, FBXO11, SH3GL1, SACK1E, DPH6,
LAPTM4B, WDR91, FOSL1, AQP7, AP1S1, TSFM, SLAMF9, SETDB1, ZMYND8, MYBL2, USP17L13, GLRX3, SPIC, H2AC25, MED24, CCM2, BRAF, SIMC1, NAMPT, PICALM, MED16, MT2A, TMEM164, WASHC5, PTPN20,
TSC22D2, SHOC2, STAT5A, C17orf58, MZF1, HEXIM1, YTHDF2, NRBF2, PBX2, PPIH, SOWAHC, MED15, USE1, METTL1, SSX5, SINHCAF, PSMF1, CCNL2, AK2, RHOF, RCE1, INAFM1, OR1D5, ADAMTS10, GPRIN2,
CTAGE9, CSDE1, ANXA8L1, BCOR, ZNF687, PDCD6, LGALS7B, SLC19A1, PFAS, GLTP, HUS1, SMG8

Set: NB-4
